Organism: Caenorhabditis elegans
Source: Gene Ontology annotations
Aspect: biological process
Evidence codes: IBA biological aspect of ancestor

Genes annotated directly (2):
- egc-2 (CCHC-type domain-containing protein): involved in, IBA
- K08D12.3 (CCHC-type domain-containing protein): involved in, IBA

GO term: positive regulation of cytoplasmic translation
Any process that activates or increases the frequency, rate or extent of cytoplasmic translation.
Identifier: GO:2000767
Parent terms: is a positive regulation of translation; is a regulation of cytoplasmic translation
Regulates: positively regulates cytoplasmic translation
